Organism: Arabidopsis thaliana
Source: Gene Ontology annotations
Aspect: biological process
Evidence codes: IMP mutant phenotype

Genes annotated directly (2):
- AE7 (MIP18 family protein (DUF59)): acts upstream of or within, IMP PMID:23104832
- AT4G32700 (MUS308 and mammalian DNA polymerase-like protein): involved in, IMP PMID:16517762

GO term: intrachromosomal DNA recombination
The process of DNA recombination occurring within a single chromosome.
Identifier: GO:1990067
Synonyms: intrastrand DNA recombination
Parent terms: is a DNA recombination
